GO term: regulation of jasmonic acid metabolic process
Species: Arabidopsis thaliana
Database: Gene Ontology annotations
Description: Any process that modulates the frequency, rate or extent of the chemical reactions and pathways involving jasmonic acid.
Identifier: GO:0080140
Parent terms: is a regulation of fatty acid metabolic process
Regulates: regulates jasmonic acid metabolic process
Child terms with annotated genes: regulation of jasmonic acid biosynthetic process (8)
Aspect: biological process
Evidence codes: IMP mutant phenotype

Genes annotated directly (1):
- RBL15 (RHOMBOID-like protein 15): acts upstream of or within, IMP PMID:22738221

Further genes annotated to more specific terms (8):
- AT4G19045 (Mob1/phocein family protein)
- AT5G05280 (RING/U-box superfamily protein)
- AT5G20440 (Mob1/phocein family protein)
- BIK1 (botrytis-induced kinase1)
- GRI (Stigma-specific Stig1 family protein)
- MOB1-like (Mob1/phocein family protein)
- SAL1 (SAL1 phosphatase-like protein)
- TPC1 (two-pore channel 1)
